Organism: Danio rerio
Source: Gene Ontology annotations
Aspect: biological process
Evidence codes: IGI genetic interaction; IMP mutant phenotype

Genes annotated directly (16):
- ak3 (adenylate kinase 3): acts upstream of or within, IMP PMID:22139419
- arhgef3 (Rho guanine nucleotide exchange factor 3): acts upstream of or within, IMP PMID:22139419
- csf3a (colony stimulating factor 3 (granulocyte) a): acts upstream of or within, IMP PMID:24128862
- gata2a (GATA binding protein 2a): acts upstream of or within, IMP PMID:34589480
- gata2b (GATA binding protein 2b): acts upstream of or within, IMP PMID:34589480
- myb (MYB proto-oncogene, transcription factor): acts upstream of or within, IMP PMID:36300552
- nfil3 (nuclear factor, interleukin 3 regulated): acts upstream of or within, IMP PMID:22561072
- ptena (phosphatase and tensin homolog A): acts upstream of or within, IGI with ZFIN:ZDB-GENO-080916-2 PMID:24598081
- ptenb (phosphatase and tensin homolog B): acts upstream of or within, IGI with ZFIN:ZDB-GENO-080916-2 PMID:24598081
- ptpn9a (protein tyrosine phosphatase non-receptor type 9a): acts upstream of or within, IMP PMID:24727614
- rnf145b (ring finger protein 145b): acts upstream of or within, IMP PMID:22139419
- sf3b1 (splicing factor 3b, subunit 1): acts upstream of or within, IMP PMID:27260753
- smad1 (SMAD family member 1): acts upstream of or within, IMP PMID:24488494
- smad9 (SMAD family member 9): acts upstream of or within, IMP PMID:24488494
- smoc2 (SPARC related modular calcium binding 2): acts upstream of or within, IMP PMID:25044883
- tpma (alpha-tropomyosin): acts upstream of or within, IMP PMID:22139419

Further genes annotated to more specific terms (44):
adnp2a adnpa adnpb akap10 alas2 bdh2 cdan1 clpxa csf1ra csf1rb cul4a ddx41 dock4a egln1a egln1b epoa hbae5 hbba1 hbba2 hif1al hmgcs1 hscb klf3 klf6a kmt2a
lmo2 melk mms22l nemp1 nlrc3l npc1 nrros sec23b si:ch1073-75o15.3 slc40a1 slc48a1b slc7a7 smim1 spi1b sptb stat5a sumf1 tal1 tp53

GO term: myeloid cell development
The process whose specific outcome is the progression of a myeloid cell over time, from its formation to the mature structure.
Identifier: GO:0061515
Parent terms: is a hemopoiesis; part of myeloid cell differentiation
Child terms with annotated genes: microglia development (6); megakaryocyte development (1); osteoclast development (2); erythrocyte development (39)
